peptide chain release factor N(5)-glutamine methyltransferase activity
Gallus gallus, Gene Ontology annotations

Catalysis of the reaction: L-glutaminyl-[peptide chain release factor] + S-adenosyl-L-methionine = N(5)-methyl-L-glutaminyl-[peptide chain release factor] + S-adenosyl-L-homocysteine + H+.

Identifier: GO:0102559
Parent terms: is a protein-glutamine N-methyltransferase activity
Aspect: molecular function
Evidence codes: IEA electronic annotation

Genes annotated directly (1):
- HEMK1 (HemK methyltransferase family member 1): enables, IEA
